Organism: Homo sapiens
Source: HGNC gene groups

Members (9):
- COPS7A
- COPS3
- COPS7B
- COPS5
- COPS4
- COPS2
- GPS1 (G protein pathway suppressor 1)
- COPS8
- COPS6

Gene group: COP9 signalosome (COPS)
COP9 (Constitutive photomorphogenesis 9) signalosome (CSN) is a protein complex with isopeptidase activity. It catalyses the hydrolysis of NEDD8 protein from the cullin subunit of Cullin-RING ubiquitin ligases (CRL). Therefore, it is responsible for CRL deneddylation - at the same time, it is able to bind denedyllated cullin-RING complex and retain them in deactivated form. COP9 signalosome thus serves as a sole deactivator of CRLs. It was found in all eukaryotic organisms including human; it was first discovered in plants. Human COP9 signalosome (total size ~350 kDa ) consists of 8 subunits - CSN1/COPS1, CSN2/COPS2, CSN3/COPS3, CSN4/COPS4, CSN5/COPS5, CSN6/COPS6, CSN7/COPS7A & COPS7B and CSN8/COPS8. All are essential for full function of the complex and mutation in some of them is lethal in mice.
Identifier: HGNC group 932
